Organism: Homo sapiens
Source: Harmonizome dataset TargetScan Predicted Nonconserved microRNA Targets
Set type: microRNA
Association: target gene-microRNA associations predicted using nonconserved miRNA seed sequences
Measurement: association by computational motif search

Genes (486):
SLC8A2, JCAD, PNPO, LYPD1, CARMIL1, DNAJC15, TRAPPC14, OTX1, LY86, RING1, GSS, RLBP1, PRKCQ, SST, BSG, C8orf82, TMEM79, THPO, SFXN3, AP3D1, IP6K2, INHA, PLEC, KNCN, TMEM151A,
GPR78, WNT1, KRT3, RHOG, OSMR, MGP, KPNB1, STXBP1, CEND1, TRPC7, EFNB1, IL36RN, PANX2, KIAA0753, ST14, UFC1, ATP6V0C, PLIN4, SPATA31H1, MAP3K11, RNASE13, PUDP, SLC52A3, KRT2, PGBDF,
ECEL1, WDR1, VSTM2L, RPS24, RIC8A, SOX3, ACBD4, NECTIN2, TULP1, PIM3, CACNA2D4, RASD1, MACROH2A2, ADAMTS17, HOXC11, SLC7A1, CACNG4, CDK5R2, AK5, CDC42BPA, ZNF496, KCTD10, TMEM163, CLEC10A, DTX3,
ABCC1, R3HCC1, BTBD2, FAM199X, C17orf107, NSD1, CYP4F22, RHOB, TSPOAP1, VPS37B, TNFSF4, BCAT2, SPOCK2, YIF1B, ARL17A, PCSK6, CTNNA1, TRMU, KAT5, GPAT4, HMGA1, PTPRS, CAPN15, CCL17, COL5A1,
SETD1B, DGAT1, ZBTB39, ABCD1, FRMD8, TUSC1, SEC16A, CCDC27, MYLK2, CX3CL1, NRROS, PARP10, ATP1A3, TNS2, MMP15, TINAGL1, BORCS8, TLX3, INSR, LETM1, SMTN, RBMXL1, BANP, GPX4, FOXE3,
SOX1, MRPL12, SLC35C1, FAM43A, ILF3, PLVAP, GOLGA2, ZCCHC24, CLDN6, L1CAM, MCF2L, IGLON5, C1QTNF3, ICA1, PRRT1, RANBP3, POM121L12, OTP, STMN3, RPL28, H2BC21, CGGBP1, MVB12A, ARRDC1-AS1, ASCL2,
KIFC2, GATC, PPP6R2, RHBDD2, DLG4, MCF2L2, ZNF579, KIAA1549L, DCAF15, INSM1, ZNF324B, THSD4, CAMK2N2, EXTL1, BAIAP2, SLC32A1, PRSS22, SCRT1, HMX2, NKAIN4, PEAK3, MEN1, ATXN2L, SLC6A9, SYN2,
CALB2, ARHGAP39, TRIM25, WDR5, PBX2, IQSEC3, SLC10A7, CCDC174, AFF1, LOC728392, NPB, ARHGAP44, MYH9, XYLB, CYP2S1, RASSF5, CDIPT, SLC43A1, MAPK8IP3, UNK, CYP26B1, PAX2, REXO1, PCYT2, CRTC1,
GAL3ST1, DDR1, GPIHBP1, AMFR, ZFPM1, ADAR, BICRA, HOXC6, GADD45B, PPP1R9B, MATN1, MGRN1, SGSH, RYR1, HTT, CPLX1, NFASC, SLC36A1, ZNF747, HLF, APLN, CXCL14, CCDC33, ARHGEF17, TMEM127,
MRPL4, TMEM63A, KMT2B, LPIN2, CD300LB, ORAI2, TMEM120B, IL2RB, SHISA2, NXN, SHANK3, LMNA, ADGRL1, RUSC2, ACTC1, FOXP4, GRM6, PTBP1, IGF2, RYR2, ZFR2, DGKQ, ERCC6L, VEGFA, FGF19,
ST3GAL2, ZNF250, SLITRK1, PRICKLE4, POU2F3, HIF3A, RNF5, TMEM106B, CHGA, NUP188, CAPN1, UPK3BL1, CMIP, GLI3, ADRA2B, NDRG1, SSBP3, TRIOBP, MCAT, EIF5A, LIMS1, MAP1S, EFNA3, LRCH2, GXYLT2,
MTA1, GFOD2, RAB39A, IDH3A, POLR2J3, ZNF580, BLTP3B, HPD, TPSG1, PALM, ARPC1B, NUB1, PPFIBP1, ELL, MTFR1, FAM174B, CCDC77, CAVIN1, CFLAR, MLF1, NRXN2, DLGAP1, ICAM5, ETV6, MPZ,
POFUT2, CTCFL, NRSN2, PRKAA2, OR2B2, HES5, SIK1, MYRF, THNSL2, NFIX, GPANK1, MTMR12, EIF2S2, ETV4, IMMP2L, ALPG, KRT6C, TOLLIP, SPR, GMEB2, TMEM139, BEND7, CCNG2, DPYSL4, AGAP2,
BTNL3, KRT27, EDC3, EVI5L, C11orf42, RAD21, NSD2, TCHHL1, MYOZ1, MYH7B, TCL1A, MPPED2, KRTAP10-4, LAMC3, MIDN, HOXD13, RNF141, C11orf87, ZNF710, MAP6, H4C12, ABCC4, CAMSAP1, DPP3, NPEPL1,
WDR86, FAM43B, SH3BP1, MMGT1, PEX6, ARHGAP6, SELENOW, IGDCC3, ARG1, SIRPD, HCK, TSHR, TMEM222, SIRPA, LOC643802, YEATS4, KCNC1, ATE1, WWP2, FNDC9, POFUT1, PDRG1, ELOA, TMEM8B, MLXIP,
TLCD3A, NPTX1, SEC11A, PAX3, DHDDS, STAC3, CCND2, PLCD1, HCP5, LAMB2, MARK3, ANKS4B, PLEKHF1, PRR15, LRRC18, C2orf81, MROH5, TSTD2, SEMA4G, IL38, ADAM11, MDGA1, TAF6L, POLR2J2, FXN,
CNTNAP1, CDC23, MS4A14, LINC02693, FOXP3, ARSD, DCSTAMP, SLC7A2, PPFIA3, CCDC3, UMOD, ADH6, B4GALT1, TMEM92, DZIP1, EPOP, MUC13, RAC1, RGS9BP, MPP2, CCND3, SLC7A8, ZNF689, DUSP15, LRRN4CL,
TMOD1, LRRC20, ZNF35, KIR2DL2, RCAN3, BEGAIN, OPRM1, HAPLN4, STK4, GALNT18, NICN1, CYC1, LGALS1, SPG7, ERCC1, NOG, CUTA, HDAC7, C1QL1, SEPTIN9, HDX, CLEC4A, HRH2, MYBPC1, CIDEB,
MLLT6, SCUBE3, PCP2, IL2RG, ADAMTS13, PCSK7, CD300LF, C10orf105, ZSWIM7, FARSA, DIS3, IL12RB2, TEC, CYB561, CRHR1, MYO6, KIR2DL1, IGSF9, PPM1H, HS3ST1, CAPNS1, PPDPF, ARHGEF2, ACOX3, ATP2B3,
MEF2B, LRTOMT, FCAMR, UBL4A, GIMAP4, ALOX15, APOL6, H4C16, DEPDC5, TNS4, LSM4

Gene list: hsa-miR-4488
Link: http://www.targetscan.org/cgi-bin/targetscan/vert_70/targetscan.cgi?mirg=hsa-miR-4488
